# autosomal dominant intellectual developmental disorder 33

Organism: Homo sapiens
Source: Rat Genome Database disease ontology annotations
Evidence codes: IAGP association of genotype and phenotype

An autosomal dominant intellectual developmental disorder that has material basis in an autosomal dominant mutation of the DPP6 gene on chromosome 7q36.2.

Genes annotated directly (1):
- DPP6 (dipeptidyl peptidase like 6): IAGP from ClinVar; IAGP from OMIM; IAGP from ClinVar PMID:23832105; 1 more

Identifier: DOID:0070063
Synonyms: autosomal dominant intellectual disability 33; autosomal dominant mental retardation 33; autosomal dominant non-syndromic intellectual disability 33; MRD33
Parent terms: is a autosomal dominant intellectual developmental disorder
